# PMC6744561-41467 2019 12125 MOESM8 ESM.xlsx-SEs Gained In MCF10DCIS-TCF7 Ce-Overlap Genes TCF7

Organism: Homo sapiens
Source: Enrichr library Rummagene transcription factors
Set type: gene sets mined from supplementary tables of open-access papers
Resource: https://rummagene.com/

Genes (80):
- ACBD6 (acyl-CoA binding domain containing 6)
- ACOT7 (acyl-CoA thioesterase 7)
- ACSF2 (acyl-CoA synthetase family member 2)
- ANKRD11 (ankyrin repeat domain 11)
- AOPEP (aminopeptidase O (putative))
- APP (amyloid beta precursor protein)
- ATL2 (atlastin GTPase 2)
- BAIAP2 (BAR/IMD domain containing adaptor protein 2)
- BCL11A (BCL11 transcription factor A)
- BDH1 (3-hydroxybutyrate dehydrogenase 1)
- BICRA (BRD4 interacting chromatin remodeling complex associated protein)
- BRD4 (bromodomain containing 4)
- CAVIN2 (caveolae associated protein 2)
- CCDC88C (coiled-coil and HOOK domain protein 88C)
- CCNY (cyclin Y)
- CDK6 (cyclin dependent kinase 6)
- CMIP (c-Maf inducing protein)
- CRADD (CARD and death domain containing adaptor protein)
- CYP24A1 (cytochrome P450 family 24 subfamily A member 1)
- EEF2K (eukaryotic elongation factor 2 kinase)
- EPB41L4A (erythrocyte membrane protein band 4.1 like 4A)
- ESRRG (estrogen related receptor gamma)
- FOXK2 (forkhead box K2)
- FOXO3 (forkhead box O3)
- FRMD4B (FERM domain containing 4B)
- FTO (FTO alpha-ketoglutarate dependent dioxygenase)
- GRAMD2B (GRAM domain containing 2B)
- GSR (glutathione-disulfide reductase)
- HIF1A (hypoxia inducible factor 1 subunit alpha)
- HSP90AA1 (heat shock protein 90 alpha family class A member 1)
- HSP90AA4P (heat shock protein 90 alpha family class A member 4, pseudogene)
- HSPA9 (heat shock protein family A (Hsp70) member 9)
- IGF1R (insulin like growth factor 1 receptor)
- IRF2 (interferon regulatory factor 2)
- JARID2 (jumonji and AT-rich interaction domain containing 2)
- MAML2 (mastermind like transcriptional coactivator 2)
- MAPK4 (mitogen-activated protein kinase 4)
- MDM2 (MDM2 proto-oncogene)
- MPZL1 (myelin protein zero like 1)
- MSGN1 (mesogenin 1)
- MTHFD1L (methylenetetrahydrofolate dehydrogenase (NADP+ dependent) 1 like)
- PDE4B (phosphodiesterase 4B)
- PDE4D (phosphodiesterase 4D)
- PPARGC1B (PPARG coactivator 1 beta)
- PPL (periplakin)
- PPP3CA (protein phosphatase 3 catalytic subunit alpha)
- PRKAG2 (protein kinase AMP-activated non-catalytic subunit gamma 2)
- PSME4 (proteasome activator subunit 4)
- PTP4A1 (protein tyrosine phosphatase 4A1)
- RAB4A (RAB4A, member RAS oncogene family)
- RAP2B (RAP2B, member of RAS oncogene family)
- RBMS1 (RNA binding motif single stranded interacting protein 1)
- RCSD1 (RCSD domain containing 1)
- REEP3 (receptor accessory protein 3)
- RFX3 (regulatory factor X3)
- ROCK2 (Rho associated coiled-coil containing protein kinase 2)
- ROR1 (ROR family WNT receptor 1)
- RTN4 (reticulon 4)
- SAT1 (spermidine/spermine N1-acetyltransferase 1)
- SIK1 (salt inducible kinase 1)
- SLC16A5 (solute carrier family 16 member 5)
- SLC35F3 (solute carrier family 35 member F3)
- SLIT3 (slit guidance ligand 3)
- SMAD2 (SMAD family member 2)
- SMIM3 (small integral membrane protein 3)
- SYNE2 (spectrin repeat containing nuclear envelope protein 2)
- TANC1 (tetratricopeptide repeat, ankyrin repeat and coiled-coil containing 1)
- TBL1XR1 (TBL1X/Y related 1)
- TCF7 (transcription factor 7)
- TEAD1 (TEA domain transcription factor 1)
- TEX2 (testis expressed 2)
- THADA (THADA armadillo repeat containing)
- TMTC1 (transmembrane O-mannosyltransferase targeting cadherins 1)
- TOM1L2 (target of myb1 like 2 membrane trafficking protein)
- TRA2B (transformer 2 beta homolog)
- TRAK1 (trafficking kinesin protein 1)
- TSC22D3 (TSC22 domain family member 3)
- YWHAQ (tyrosine 3-monooxygenase/tryptophan 5-monooxygenase activation protein theta)
- ZBTB16 (zinc finger and BTB domain containing 16)
- ZBTB7C (zinc finger and BTB domain containing 7C)

Study: PMC6744561
